Organism: Mus musculus
Source: CellMarker 2.0
Tissue: Inferior colliculus
Condition: normal

Marker genes (2):
- Vim (vimentin): experiment (PMID 32895383)
- Gfap (glial fibrillary acidic protein): experiment (PMID 32895383)

Cell type: Astrocyte, Inferior colliculus
Cell Ontology: CL:0000127
Papers: Transcriptomic analysis links diverse hypothalamic cell types to fibroblast growth factor 1-induced sustained diabetes remission. Nature communications 2020 (PMID 32895383)
